RIMBP2 (Homo sapiens): relations recorded in curated interaction databases

RIMBP2 interacts with ADAM10 (IntAct) [PMID 25036101]; ADAM12 (IntAct) [PMID 25825872]; CACNA1A (IntAct/BioGRID) [PMID 21078624]; NAA10 (IntAct/BioGRID) [PMID 32296183]; PPP1CA (IntAct/BioGRID) [PMID 19389623]; ST6GALNAC6 (BioGRID) [PMID 32140098]; USP3 (IntAct/BioGRID) [PMID 19615732].